trichorhinophalangeal syndrome type I
Xenopus laevis, Alliance of Genome Resources disease annotations

A syndrome that is characterized by short stature, sparse hair, a bulbous nasal tip and cone-shaped epiphyses (the growing ends of bones), as well as severe generalized shortening of all finger and toe bones (brachydactyly).

Identifier: DOID:14743
Synonyms: Giedion syndrome; Sugio-Kajii syndrome; trichorhinophalangeal (TRP) syndrome 1; trichorhinophalangeal dysplasia 1; trichorhinophalangeal dysplasia type I; trichorhinophalangeal syndrome type 1
Parent terms: is a autosomal dominant disease; is a hair disease; is a Trichorhinophalangeal Syndrome
Evidence codes: IEA electronic annotation

Associated genes (2):
- trps1.L (transcriptional repressor GATA binding 1 L homeolog): implicated via orthology, IEA based on TRPS1 (Hsa)
- trps1.S (transcriptional repressor GATA binding 1 S homeolog): implicated via orthology, IEA based on TRPS1 (Hsa)
